Compound: PF-05236216
Species: Homo sapiens
Database: Probes & Drugs

Targets (14):
- NUAK1 (NUAK family kinase 1): biochemical pActivity 4.99
- GSK3B (glycogen synthase kinase 3 beta): biochemical pActivity 5.0
- CSNK1D (casein kinase 1 delta): biochemical pActivity 8.1; cellular pActivity 7.24
- CSNK1E (casein kinase 1 epsilon): biochemical pActivity 7.44; cellular pActivity 6.5
- LCK (LCK proto-oncogene, Src family tyrosine kinase): biochemical pActivity 4.99
- MAPK8 (mitogen-activated protein kinase 8): biochemical pActivity 5.99
- CSNK1A1 (casein kinase 1 alpha 1): biochemical pActivity 6.2
- MINK1 (misshapen like kinase 1): biochemical pActivity 5.8
- ROCK2 (Rho associated coiled-coil containing protein kinase 2): biochemical pActivity 4.99
- MAPK14 (mitogen-activated protein kinase 14): biochemical pActivity 6.07
- MAP4K4 (mitogen-activated protein kinase kinase kinase kinase 4): biochemical pActivity 6.06
- MAP2K1 (mitogen-activated protein kinase kinase 1): biochemical pActivity 4.99
- MAPK9 (mitogen-activated protein kinase 9): biochemical pActivity 5.31
- AURKB (aurora kinase B): biochemical pActivity 4.99
